GO term: piccolo histone acetyltransferase complex
Species: Arabidopsis thaliana
Database: Gene Ontology annotations
Description: A heterotrimeric H4/H2A histone acetyltransferase complex with a substrate preference of chromatin over free histones. It contains a subset of the proteins found in the larger NuA4 histone acetyltransferase complex; for example, the S. cerevisiae complex contains Esa1p, Yng2p, and Epl1p.
Identifier: GO:0032777
Parent terms: is a protein-containing complex
Aspect: cellular component
Evidence codes: IBA biological aspect of ancestor

Genes annotated directly (2):
- AT1G16690 (Enhancer of polycomb-like transcription factor protein): part of, IBA
- AT5G04670 (Enhancer of polycomb-like transcription factor protein): part of, IBA
